# CUCCGUG

Organism: Homo sapiens
Source: miEAA, miRBase Seed family mature

microRNAs (1):
hsa-miR-3605-3p
